# Gastric cancer network 2(Homo sapiens)

Organism: Homo sapiens
Source: Harmonizome dataset WikiPathways Pathways
Set type: pathway

Genes (35):
- CHTF18 (chromosome transmission fidelity factor 18)
- SNURF (SNRPN upstream open reading frame)
- CACYBP (calcyclin binding protein)
- UBE2T (ubiquitin conjugating enzyme E2 T)
- SNRPN (small nuclear ribonucleoprotein polypeptide N)
- ATAD2 (ATPase family AAA domain containing 2)
- TP53 (tumor protein p53)
- OTUD5 (OTU deubiquitinase 5)
- RNF144B (ring finger protein 144B)
- S100A6 (S100 calcium binding protein A6)
- FANCI (FA complementation group I)
- COL9A3 (collagen type IX alpha 3 chain)
- TOP2A (DNA topoisomerase II alpha)
- RFC4 (replication factor C subunit 4)
- MIRLET7E (microRNA let-7e)
- EGFR (epidermal growth factor receptor)
- LMNB2 (lamin B2)
- RFC3 (replication factor C subunit 3)
- COL9A1 (collagen type IX alpha 1 chain)
- PLAC8 (placenta associated 8)
- CEBPZ (CCAAT enhancer binding protein zeta)
- CD48 (CD48 molecule)
- UBE2C (ubiquitin conjugating enzyme E2 C)
- CTNNB1 (catenin beta 1)
- CHTF8 (chromosome transmission fidelity factor 8)
- MYC (MYC proto-oncogene, bHLH transcription factor)
- RAD17 (RAD17 checkpoint clamp loader component)
- PWARSN (Prader Willi/Angelman region RNA, SNRPN neighbor)
- AHCTF1 (AT-hook containing transcription factor 1)
- BRIX1 (biogenesis of ribosomes BRX1)
- MTDH (metadherin)
- FAM91A1 (family with sequence similarity 91 member A1)
- SNORD107 (small nucleolar RNA, C/D box 107)
- LBR (lamin B receptor)
- DSCC1 (DNA replication and sister chromatid cohesion 1)

Link: http://www.wikipathways.org/instance/WP2363_r84552
